FIBP (Homo sapiens): relations recorded in MSigDB transcription factor motif sets

FIBP has its expression controlled by ELK1; ETS2; ETV7; GABPA; GABPB1; GABPB2; GATA3.